# nuclear membrane organization

Organism: Saccharomyces cerevisiae S288C
Source: Gene Ontology annotations
Aspect: biological process
Evidence codes: IBA biological aspect of ancestor; IDA direct assay

A process that is carried out at the cellular level which results in the assembly, arrangement of constituent parts, or disassembly of the nuclear inner or outer membrane.

Genes annotated directly (3):
- SRC1 (Src1p): involved in, IBA
- HEH2 (Heh2p): involved in, IBA
- CDC42 (Rho family GTPase CDC42): acts upstream of or within, IDA (occurs in nuclear envelope) PMID:32556066

Further genes annotated to more specific terms (9):
- VPS20 (ESCRT-III subunit protein VPS20)
- KAR5 (Kar5p)
- VPS60 (Vps60p)
- BRR6 (Brr6p)
- PRM3 (pheromone-regulated protein PRM3)
- VPS4 (AAA family ATPase VPS4)
- SNF7 (ESCRT-III subunit protein SNF7)
- BRL1 (Brl1p)
- CHM7 (phosphatidic acid-binding protein CHM7)

Identifier: GO:0071763
Synonyms: nuclear membrane organisation
Parent terms: is a membrane organization; part of nuclear envelope organization
Child terms with annotated genes: nuclear membrane fusion (4); nuclear membrane reassembly (5); mitotic nuclear membrane organization (1)
